Organism: Mus musculus
Source: Gene Ontology annotations
Aspect: biological process
Evidence codes: EXP inferred from experiment; IBA biological aspect of ancestor; IDA direct assay; IEA electronic annotation; IEP expression pattern; IMP mutant phenotype; ISO sequence orthology

Genes annotated directly (41):
- Adcy1 (adenylate cyclase 1): involved in, IDA (occurs in hippocampal mossy fiber to CA3 synapse) PMID:9547227; IDA (occurs in glutamatergic synapse; occurs in hippocampal formation) PMID:9547227; IMP (occurs in hippocampal mossy fiber to CA3 synapse) PMID:9547227; IMP (occurs in glutamatergic synapse; occurs in hippocampal formation) PMID:9547227
- Adora2a (adenosine A2a receptor): involved in, ISO; IEA
- Adora2b (adenosine A2b receptor): involved in, EXP (occurs in Schaffer collateral - CA1 synapse) PMID:25704806; EXP (occurs in glutamatergic synapse; occurs in brain) PMID:25704806; IDA (occurs in Schaffer collateral - CA1 synapse) PMID:25704806; IDA (occurs in glutamatergic synapse; occurs in brain) PMID:25704806; 2 more
- Adra2a (adrenergic receptor, alpha 2a): involved in, EXP (occurs in dopaminergic synapse; occurs in cerebral cortex) PMID:11927164; EXP (occurs in dopaminergic synapse; occurs in basal ganglion) PMID:11927164; IDA (occurs in dopaminergic synapse; occurs in cerebral cortex) PMID:11927164; IDA (occurs in dopaminergic synapse; occurs in basal ganglion) PMID:11927164; 2 more
- Apba1 (amyloid beta precursor protein binding family A member 1): involved in, IDA (occurs in Schaffer collateral - CA1 synapse) PMID:12547917; IMP (occurs in Schaffer collateral - CA1 synapse) PMID:12547917; IDA (occurs in Schaffer collateral - CA1 synapse) PMID:17167098; IDA (occurs in glutamatergic synapse; occurs in hippocampal formation) PMID:17167098; 3 more
- Apba2 (amyloid beta precursor protein binding family A member 2): involved in, IDA (occurs in Schaffer collateral - CA1 synapse) PMID:17167098; IMP (occurs in Schaffer collateral - CA1 synapse) PMID:17167098; IEA
- Bace1 (beta-site APP cleaving enzyme 1): involved in, IDA (occurs in hippocampal mossy fiber to CA3 synapse) PMID:18753368; IMP (occurs in hippocampal mossy fiber to CA3 synapse) PMID:18753368
- Chrd (chordin): involved in, IMP (part of visual learning; part of exploration behavior; part of regulation of neuronal synaptic plasticity; part of long-term synaptic potentiation; part of short-term synaptic potentiation) PMID:17634368
- Chrm2 (cholinergic receptor, muscarinic 2, cardiac): involved in, EXP (occurs in cholinergic synapse; occurs in neocortex) PMID:11880500; EXP (occurs in cholinergic synapse; occurs in hippocampal formation) PMID:11880500; EXP (occurs in cholinergic synapse; occurs in striatum) PMID:11880500; IMP (occurs in cholinergic synapse; occurs in neocortex) PMID:11880500; 2 more
- Chrna1 (cholinergic receptor nicotinic alpha 1 subunit): involved in, IBA
- Chrna2 (cholinergic receptor nicotinic alpha 2 subunit): involved in, IBA
- Chrna3 (cholinergic receptor, nicotinic, alpha polypeptide 3): involved in, IBA; ISO
- Chrna4 (cholinergic receptor, nicotinic, alpha polypeptide 4): involved in, IDA (occurs in dopaminergic synapse; occurs in striatum) PMID:12944511; IMP (occurs in dopaminergic synapse; occurs in striatum) PMID:12944511; IBA
- Chrna5 (cholinergic receptor, nicotinic, alpha polypeptide 5): involved in, IDA (occurs in dopaminergic synapse; occurs in striatum) PMID:19693710; IMP (occurs in dopaminergic synapse; occurs in striatum) PMID:19693710; IBA
- Chrna6 (cholinergic receptor, nicotinic, alpha polypeptide 6): involved in, IDA (occurs in dopaminergic synapse; occurs in striatum) PMID:12944511; IMP (occurs in dopaminergic synapse; occurs in striatum) PMID:12944511; IBA
- Chrnb2 (cholinergic receptor nicotinic beta 2 subunit): involved in, IDA (occurs in dopaminergic synapse; occurs in striatum) PMID:11145999; IMP (occurs in dopaminergic synapse; occurs in striatum) PMID:11145999; IDA (occurs in dopaminergic synapse; occurs in striatum) PMID:12944511; IMP (occurs in dopaminergic synapse; occurs in striatum) PMID:12944511
- Chrnb3 (cholinergic receptor, nicotinic, beta polypeptide 3): involved in, EXP (occurs in dopaminergic synapse; occurs in striatum) PMID:14657161; IDA (occurs in dopaminergic synapse; occurs in striatum) PMID:14657161; IMP (occurs in dopaminergic synapse; occurs in striatum) PMID:14657161; IBA
- Dgki (diacylglycerol kinase, iota): involved in, IDA (occurs in Schaffer collateral - CA1 synapse) PMID:21119615; IDA (occurs in glutamatergic synapse; occurs in hippocampal formation) PMID:21119615; IMP (occurs in Schaffer collateral - CA1 synapse) PMID:21119615; IMP (occurs in glutamatergic synapse; occurs in hippocampal formation) PMID:21119615
- Drd1 (dopamine receptor D1): involved in, EXP (occurs in striatum) PMID:22586226; IDA (occurs in striatum) PMID:22586226
- Drd2 (dopamine receptor D2): involved in, EXP (occurs in dopaminergic synapse; occurs in striatum) PMID:12223553; IDA (occurs in dopaminergic synapse; occurs in striatum) PMID:12223553; IMP (occurs in dopaminergic synapse; occurs in striatum) PMID:12223553; EXP (occurs in striatum) PMID:22586226; 1 more
- Gipc1 (GIPC PDZ domain containing family, member 1): involved in, IDA (occurs in Schaffer collateral - CA1 synapse) PMID:16819522; IDA (occurs in glutamatergic synapse; occurs in hippocampal formation) PMID:16819522; IMP (occurs in Schaffer collateral - CA1 synapse) PMID:16819522; IMP (occurs in glutamatergic synapse; occurs in hippocampal formation) PMID:16819522
- Glra3 (glycine receptor, alpha 3 subunit): involved in, IDA (occurs in glycinergic synapse; occurs in brainstem) PMID:26851771; IMP (occurs in glycinergic synapse; occurs in brainstem) PMID:26851771
- Grin3a (glutamate receptor ionotropic, NMDA3A): involved in, IDA (occurs in glutamatergic synapse; occurs in neocortex) PMID:25144876; IMP (occurs in glutamatergic synapse; occurs in neocortex) PMID:25144876
- Grm2 (glutamate receptor, metabotropic 2): involved in, EXP (occurs in glutamatergic synapse; occurs in dorsal plus ventral thalamus) PMID:31735403; IDA (occurs in glutamatergic synapse; occurs in dorsal plus ventral thalamus) PMID:31735403
- Grm4 (glutamate receptor, metabotropic 4): involved in, EXP (occurs in parallel fiber to Purkinje cell synapse) PMID:8815915; EXP (occurs in glutamatergic synapse; occurs in cerebellum) PMID:8815915; IDA (occurs in parallel fiber to Purkinje cell synapse) PMID:8815915; IDA (occurs in glutamatergic synapse; occurs in cerebellum) PMID:8815915; 2 more
- Grm7 (glutamate receptor, metabotropic 7): involved in, EXP (occurs in glutamatergic synapse; occurs in cerebellum) PMID:12065412; IDA (occurs in glutamatergic synapse; occurs in cerebellum) PMID:12065412
- Gsk3b (glycogen synthase kinase 3 beta): involved in, IEA; ISO
- Hip1 (huntingtin interacting protein 1): involved in, IDA (occurs in Schaffer collateral - CA1 synapse) PMID:17928447; IMP (occurs in Schaffer collateral - CA1 synapse) PMID:17928447
- Htr2a (5-hydroxytryptamine (serotonin) receptor 2A): involved in, ISO; IEA
- Lamp5 (lysosomal-associated membrane protein family, member 5): involved in, IDA (occurs in GABA-ergic synapse; occurs in striatum) PMID:27272053; IMP (occurs in GABA-ergic synapse; occurs in striatum) PMID:27272053
- Myo6 (myosin VI): involved in, IDA (occurs in Schaffer collateral - CA1 synapse) PMID:16819522; IDA (occurs in glutamatergic synapse; occurs in hippocampal formation) PMID:16819522; IMP (occurs in Schaffer collateral - CA1 synapse) PMID:16819522; IMP (occurs in glutamatergic synapse; occurs in hippocampal formation) PMID:16819522
- Ngfr (nerve growth factor receptor (TNFR superfamily, member 16)): involved in, IDA (occurs in neuromuscular junction) PMID:31514753; IMP (occurs in neuromuscular junction) PMID:31514753
- Nog (noggin): involved in, IDA (part of visual learning; part of exploration behavior; part of regulation of neuronal synaptic plasticity; part of long-term synaptic potentiation; part of short-term synaptic potentiation) PMID:17634368
- Nr3c2 (nuclear receptor subfamily 3, group C, member 2): involved in, EXP (occurs in glutamatergic synapse; occurs in hippocampal formation) PMID:18547242; EXP (occurs in GABA-ergic synapse; occurs in hippocampal formation) PMID:18547242; IDA (occurs in glutamatergic synapse; occurs in hippocampal formation) PMID:18547242; IDA (occurs in GABA-ergic synapse; occurs in hippocampal formation) PMID:18547242
- Nrn1 (neuritin 1): involved in, EXP (occurs in glutamatergic synapse; occurs in cerebral cortex) PMID:28475719; IDA (occurs in glutamatergic synapse; occurs in cerebral cortex) PMID:28475719; IEP (occurs in glutamatergic synapse; occurs in cerebral cortex) PMID:28475719; IMP (occurs in glutamatergic synapse; occurs in cerebral cortex) PMID:28475719
- Nrxn2 (neurexin II): involved in, IDA (occurs in glutamatergic synapse; occurs in hippocampal formation) PMID:36608123; IMP (occurs in glutamatergic synapse; occurs in hippocampal formation) PMID:36608123
- Nrxn3 (neurexin III): involved in, IDA (occurs in GABA-ergic synapse; occurs in olfactory bulb) PMID:26030848; IMP (occurs in GABA-ergic synapse; occurs in olfactory bulb) PMID:26030848
- Oprm1 (opioid receptor, mu 1): involved in, EXP (occurs in GABA-ergic synapse; occurs in hippocampal formation) PMID:31818459; IDA (occurs in GABA-ergic synapse; occurs in hippocampal formation) PMID:31818459; IMP (occurs in GABA-ergic synapse; occurs in hippocampal formation) PMID:31818459
- Pfn2 (profilin 2): involved in, IDA (occurs in glutamatergic synapse; occurs in striatum) PMID:17541406; IMP (occurs in glutamatergic synapse; occurs in striatum) PMID:17541406
- Syt12 (synaptotagmin XII): involved in, IDA (occurs in hippocampal mossy fiber to CA3 synapse) PMID:23739973; IDA (occurs in hippocampal formation) PMID:23739973; IMP (occurs in hippocampal mossy fiber to CA3 synapse) PMID:23739973; IMP (occurs in hippocampal formation) PMID:23739973
- Ywhah (tyrosine 3-monooxygenase/tryptophan 5-monooxygenase activation protein, eta polypeptide): involved in, IDA (occurs in cerebellar granule cell to Purkinje cell synapse) PMID:15543142; IMP (occurs in cerebellar granule cell to Purkinje cell synapse) PMID:15543142

Genes annotated directly: involved in, ISO (12):
- Adora3 (adenosine A3 receptor)
- Adra1a (adrenergic receptor, alpha 1a)
- Adrb2 (adrenergic receptor, beta 2)
- Chrna7 (cholinergic receptor, nicotinic, alpha polypeptide 7)
- Cyth1 (cytohesin 1)
- Drd4 (dopamine receptor D4)
- Grm8 (glutamate receptor, metabotropic 8)
- Htr1a (5-hydroxytryptamine (serotonin) receptor 1A)
- Htr1b (5-hydroxytryptamine (serotonin) receptor 1B)
- Htr7 (5-hydroxytryptamine (serotonin) receptor 7)
- Prkce (protein kinase C, epsilon)
- Tprg1l (transformation related protein 63 regulated 1 like)

Further genes annotated to more specific terms (9):
Rab11b, Cacna1d, Fmr1, Rab3a, Fbxl20, Fxr2, P2rx7, Unc13b, Fxr1

GO term: presynaptic modulation of chemical synaptic transmission
Any process, acting in the presynapse that results in modulation of chemical synaptic transmission.
Identifier: GO:0099171
Parent terms: is a modulation of chemical synaptic transmission
Child terms with annotated genes: regulation of presynaptic dense core granule exocytosis (4); regulation of protein catabolic process at presynapse, modulating synaptic transmission (1); regulation of translation at presynapse, modulating synaptic transmission (3); induction of synaptic vesicle exocytosis by positive regulation of presynaptic cytosolic calcium ion concentration (1)
